abnormality of the musculature
Homo sapiens, Harmonizome dataset GWASdb SNP-Phenotype Associations

Abnormality originating in one or more muscles, i.e., of the set of muscles of body. (Human Phenotype Ontology, HP_0003011)

Link: http://jjwanglab.org/gwasdb/gwasdb2/gwasdb2/go_trait/HP:0003011
Set type: phenotype
Association: gene-phenotype associations by manual GWAS curation
Measurement: genetic association by data aggregation from genome-wide association and other genetic association studies

Genes (93):
- TCF19 (transcription factor 19)
- MSH5 (mutS homolog 5)
- C2 (complement C2)
- CFB (complement factor B)
- WHR1 (winged helix repair factor 1)
- TSBP1 (testis expressed basic protein 1)
- MUCL3 (mucin like 3)
- BTNL2 (butyrophilin like 2)
- VARS2 (valyl-tRNA synthetase 2, mitochondrial)
- C6orf15 (chromosome 6 open reading frame 15)
- HLA-DQA1 (major histocompatibility complex, class II, DQ alpha 1)
- GPANK1 (G-patch domain and ankyrin repeats 1)
- PRRC2A (proline rich coiled-coil 2A)
- ABCF1 (ATP binding cassette subfamily F member 1)
- HCG18 (HLA complex group 18)
- NOTCH4 (notch receptor 4)
- MUC22 (mucin 22)
- TRIM31 (tripartite motif containing 31)
- MUC21 (mucin 21, cell surface associated)
- RNF39 (ring finger protein 39)
- POU5F1 (POU class 5 homeobox 1)
- POLR1H (RNA polymerase I subunit H)
- PSORS1C1 (psoriasis susceptibility 1 candidate 1)
- HCG9 (HLA complex group 9)
- PSORS1C3 (psoriasis susceptibility 1 candidate 3)
- MICB (MHC class I polypeptide-related sequence B)
- GPSM3 (G protein signaling modulator 3)
- UGT1A10 (UDP glucuronosyltransferase family 1 member A10)
- TNIP1 (TNFAIP3 interacting protein 1)
- PLCL1 (phospholipase C like 1 (inactive))
- RYR2 (ryanodine receptor 2)
- LOC100506023
- IKZF3 (IKAROS family zinc finger 3)
- TRAF3 (TNF receptor associated factor 3)
- DTNBP1 (dystrobrevin binding protein 1)
- SGCZ (sarcoglycan zeta)
- GSDMB (gasdermin B)
- TNPO3 (transportin 3)
- RORA (RAR related orphan receptor A)
- SHISAL2A (shisa like 2A)
- ZPBP2 (zona pellucida binding protein 2)
- SEC22A (SEC22 homolog A, vesicle trafficking protein)
- NTF3 (neurotrophin 3)
- KALRN (kalirin RhoGEF kinase)
- LRRK2 (leucine rich repeat kinase 2)
- PLEKHG5 (pleckstrin homology and RhoGEF domain containing G5)
- MEGF11 (multiple EGF like domains 11)
- ZNF667 (zinc finger protein 667)
- RASSF2 (Ras association domain family member 2)
- CORO1C (coronin 1C)
- NUF2 (NUF2 component of NDC80 kinetochore complex)
- NKAIN3 (sodium/potassium transporting ATPase interacting 3)
- MTSS1 (MTSS I-BAR domain containing 1)
- MAMLD1 (mastermind like domain containing 1)
- IVD (isovaleryl-CoA dehydrogenase)
- ROR1 (ROR family WNT receptor 1)
- ANK1 (ankyrin 1)
- RRN3 (RNA polymerase I transcription factor RRN3)
- PTPN22 (protein tyrosine phosphatase non-receptor type 22)
- RSBN1 (round spermatid basic protein 1)
- BARX2 (BARX homeobox 2)
- ADCY5 (adenylate cyclase 5)
- STARD3 (StAR related lipid transfer domain containing 3)
- CSN1S2BP (casein alpha s2 like B, pseudogene)
- SLIT3 (slit guidance ligand 3)
- SLC39A11 (solute carrier family 39 member 11)
- EDA (ectodysplasin A)
- SH3GLB2 (SH3 domain containing GRB2 like, endophilin B2)
- CAMKMT (calmodulin-lysine N-methyltransferase)
- CNTN5 (contactin 5)
- PSTPIP1 (proline-serine-threonine phosphatase interacting protein 1)
- IDO2 (indoleamine 2,3-dioxygenase 2)
- NPAS3 (neuronal PAS domain protein 3)
- GNA14 (G protein subunit alpha 14)
- PHTF1 (putative homeodomain transcription factor 1)
- TOX (thymocyte selection associated high mobility group box)
- KIAA1549 (KIAA1549)
- STAT4 (signal transducer and activator of transcription 4)
- NFATC1 (nuclear factor of activated T cells 1)
- KCNAB1 (potassium voltage-gated channel subfamily A regulatory beta subunit 1)
- TBX5 (T-box transcription factor 5)
- NKX2-3 (NK2 homeobox 3)
- PDE4D (phosphodiesterase 4D)
- ANKRD55 (ankyrin repeat domain 55)
- RAPGEF4 (Rap guanine nucleotide exchange factor 4)
- SCAMP5 (secretory carrier membrane protein 5)
- CTNNA3 (catenin alpha 3)
- PATJ (PATJ crumbs cell polarity complex component)
- VAC14 (VAC14 component of PIKFYVE complex)
- BCL2L15 (BCL2 like 15)
- FGD5 (FYVE, RhoGEF and PH domain containing 5)
- TCAP (titin-cap)
- CD226 (CD226 molecule)
